Organism: Mus musculus
Source: Gene Ontology annotations
Aspect: biological process
Evidence codes: IDA direct assay; IMP mutant phenotype; ISO sequence orthology

Genes annotated directly (7):
- Plod1 (procollagen-lysine, 2-oxoglutarate 5-dioxygenase 1): involved in, ISO
- Fkbp10 (FK506 binding protein 10): acts upstream of or within, IMP (occurs in fibroblast; occurs in bone) PMID:24777781; IMP (occurs in bone) PMID:28206698
- Plod3 (procollagen-lysine, 2-oxoglutarate 5-dioxygenase 3): acts upstream of or within, IMP PMID:27435297 | involved in, IDA PMID:16447251
- P3h4 (prolyl 3-hydroxylase family member 4 (non-enzymatic)): involved in, IMP PMID:27119146
- Vps33b (vacuolar protein sorting 33B): acts upstream of or within, IMP PMID:27435297; ISO PMID:27435297
- P3h3 (prolyl 3-hydroxylase 3): involved in, IMP PMID:28115524
- Vipas39 (VPS33B interacting protein, apical-basolateral polarity regulator, spe-39 homolog): acts upstream of or within, IMP PMID:27435297; ISO PMID:27435297

Further genes annotated to more specific terms (1):
- Jmjd6 (jumonji domain containing 6)

GO term: peptidyl-lysine hydroxylation
The hydroxylation of peptidyl-lysine to form peptidyl-hydroxylysine.
Identifier: GO:0017185
Parent terms: is a protein hydroxylation; is a peptidyl-lysine modification
Child terms with annotated genes: peptidyl-lysine hydroxylation to 5-hydroxy-L-lysine (1)
